Therapeutic Target Database, successful target

Drugs by highest clinical status
Approved: Pasireotide (inhibitor)
Phase 3: ODT-8 (inhibitor)
Terminated: FR-121196 (modulator)
Investigative: PTR-3046 (inhibitor); D-Phe-c[Cys-Tyr-D-Trp-Lys-Val-Cys]-Asp-NH2 (inhibitor); L-817,818 (agonist); H-D-Phe-Cys-Tyr-D-Trp-Lys-Val-Cys-Thr-NH2 (inhibitor); H-D-Phe-c[Cys-Ala-D-Trp-Lys-Thr-Cys]-Thr-NH2 (inhibitor); H-DPhe-c[Cys-Phe-DTrp-Lys-Thr-Cys]-Thr-NH2 (inhibitor); Des-AA1,2,5-[D-Trp8,Tyr11]SRIF (inhibitor); Des-AA1,2,5,12,13-[D-Trp8]SRIF (inhibitor); SRIF-28 (inhibitor); 99mTc-MIP-1407 (modulator); Des-AA1,2,4,12,13-[D-Trp8]SRIF (inhibitor); Cytotoxin Peptide Conjugate (inhibitor); Des-AA1,2,4,13-[D-Trp8]SRIF (inhibitor); Des-AA5-[D-Trp8]SRIF (inhibitor); Des-AA1,2,4,5-[D-Trp8]SRIF (inhibitor); CGP 23996 (agonist); SRIF-14 (agonist); Des-AA1,2,4,5,13-[D-Trp8]-SRIF (inhibitor); SOMATOSTATIN (inhibitor)

Function: Receptor for somatostatin 28 and to a lesser extent for somatostatin-14. The activity of this receptor is mediated by G proteins which inhibit adenylyl cyclase. Increases cell growth inhibition activity of SSTR2 following heterodimerization.
Class: GPCR rhodopsin
Synonyms: Somatostatin receptor 5; SSTR5; SS5R
Gene: SSTR5
Target: Somatostatin receptor type 5 (SSTR5)
